agmatinase activity
Arabidopsis thaliana, Gene Ontology annotations

Catalysis of the reaction: agmatine + H2O = putrescine + urea.

Identifier: GO:0008783
Parent terms: is a hydrolase activity, acting on carbon-nitrogen (but not peptide) bonds, in linear amidines
Aspect: molecular function
Evidence codes: IBA biological aspect of ancestor; IDA direct assay; IEA electronic annotation

Genes annotated directly (2):
- ARGAH2 (Arginase/deacetylase superfamily protein): enables, IDA PMID:28716421; IEA; IBA
- ARGAH1 (arginase): enables, IDA PMID:28716421; IEA; IBA
